Organism: Homo sapiens
Source: GeneSigDB
Tissue: Viral
Study organism: Human
Platform: affy_U133A
Source paper: PMID 19061838, TableS151

Genes (148):
- ADCY8 (adenylate cyclase 8)
- ADGRB1 (adhesion G protein-coupled receptor B1)
- AGO2 (argonaute RISC catalytic component 2)
- ANGPT1 (angiopoietin 1)
- ANXA13 (annexin A13)
- ARC (activity regulated cytoskeleton associated protein)
- ASPH (aspartate beta-hydroxylase)
- ATAD2 (ATPase family AAA domain containing 2)
- ATP6V1C1 (ATPase H+ transporting V1 subunit C1)
- ATP6V1H (ATPase H+ transporting V1 subunit H)
- CA1 (carbonic anhydrase 1)
- CA2 (carbonic anhydrase 2)
- CA8 (carbonic anhydrase 8 (inactive))
- CCN3 (cellular communication network factor 3)
- CCN4 (cellular communication network factor 4)
- CDH17 (cadherin 17)
- CEBPD (CCAAT enhancer binding protein delta)
- CHCHD7 (coiled-coil-helix-coiled-coil-helix domain containing 7)
- COL14A1 (collagen type XIV alpha 1 chain)
- COLEC10 (collectin subfamily member 10)
- COPS5 (COP9 signalosome subunit 5)
- COX6C (cytochrome c oxidase subunit 6C)
- CPNE3 (copine 3)
- CPSF1 (cleavage and polyadenylation specific factor 1)
- CRH (corticotropin releasing hormone)
- CYC1 (cytochrome c1)
- CYP11B2 (cytochrome P450 family 11 subfamily B member 2)
- CYP7A1 (cytochrome P450 family 7 subfamily A member 1)
- CYP7B1 (cytochrome P450 family 7 subfamily B member 1)
- DECR1 (2,4-dienoyl-CoA reductase 1)
- DPYS (dihydropyrimidinase)
- E2F5 (E2F transcription factor 5)
- EBAG9 (estrogen receptor binding site associated antigen 9)
- EEF1D (eukaryotic translation elongation factor 1 delta)
- ELOC (elongin C)
- ENPP2 (ectonucleotide pyrophosphatase/phosphodiesterase 2)
- EXOSC4 (exosome component 4)
- EXT1 (exostosin glycosyltransferase 1)
- EYA1 (EYA transcriptional coactivator and phosphatase 1)
- FABP4 (fatty acid binding protein 4)
- FBXL6 (F-box and leucine rich repeat protein 6)
- FOXH1 (forkhead box H1)
- FZD6 (frizzled class receptor 6)
- GDAP1 (ganglioside induced differentiation associated protein 1)
- GEM (GTP binding protein overexpressed in skeletal muscle)
- GFUS (GDP-L-fucose synthase)
- GGH (gamma-glutamyl hydrolase)
- GML (glycosylphosphatidylinositol anchored molecule like)
- GPR20 (G protein-coupled receptor 20)
- GRINA (glutamate ionotropic receptor NMDA type subunit associated protein 1)
- HAS2 (hyaluronan synthase 2)
- HEY1 (hes related family bHLH transcription factor with YRPW motif 1)
- HHLA1 (HHLA1 neighbor of OC90)
- HNF4G (hepatocyte nuclear factor 4 gamma)
- HSF1 (heat shock transcription factor 1)
- IMPA1 (inositol monophosphatase 1)
- JRK (Jrk helix-turn-helix protein)
- KCNB2 (potassium voltage-gated channel subfamily B member 2)
- KCNQ3 (potassium voltage-gated channel subfamily Q member 3)
- KHDRBS3 (KH RNA binding domain containing, signal transduction associated 3)
- LACTB2 (lactamase beta 2)
- LAPTM4B (lysosomal protein transmembrane 4 beta)
- LRRC14 (leucine rich repeat containing 14)
- LY6D (lymphocyte antigen 6 family member D)
- LY6E (lymphocyte antigen 6 family member E)
- LY96 (lymphocyte antigen 96)
- LYN (LYN proto-oncogene, Src family tyrosine kinase)
- MATN2 (matrilin 2)
- MCM4 (minichromosome maintenance complex component 4)
- MMP16 (matrix metallopeptidase 16)
- MRPL13 (mitochondrial ribosomal protein L13)
- MRPL15 (mitochondrial ribosomal protein L15)
- MRPS28 (mitochondrial ribosomal protein S28)
- MSC (musculin)
- MTSS1 (MTSS I-BAR domain containing 1)
- MYC (MYC proto-oncogene, bHLH transcription factor)
- NCALD (neurocalcin delta)
- NCOA2 (nuclear receptor coactivator 2)
- NDRG1 (N-myc downstream regulated 1)
- NSMAF (neutral sphingomyelinase activation associated factor)
- ODF1 (outer dense fiber of sperm tails 1)
- OPLAH (5-oxoprolinase, ATP-hydrolysing)
- OSR2 (odd-skipped related transciption factor 2)
- OXR1 (oxidation resistance 1)
- PLAG1 (PLAG1 zinc finger)
- PLEKHF2 (pleckstrin homology and FYVE domain containing 2)
- POLR2K (RNA polymerase II, I and III subunit K)
- POP1 (POP1 ribonuclease P/MRP subunit)
- PRDM14 (PR/SET domain 14)
- PRKDC (protein kinase, DNA-activated, catalytic subunit)
- PTDSS1 (phosphatidylserine synthase 1)
- PTK2 (protein tyrosine kinase 2)
- PTP4A3 (protein tyrosine phosphatase 4A3)
- PTTG2 (pituitary tumor-transforming 2)
- PVT1 (Pvt1 oncogene)
- PYCR3 (pyrroline-5-carboxylate reductase 3)
- RAD21 (RAD21 cohesin complex component)
- RAD54B (RAD54 homolog B)
- RB1CC1 (RB1 inducible coiled-coil 1)
- RECQL4 (RecQ like helicase 4)
- RIMS2 (regulating synaptic membrane exocytosis 2)
- RIPK2 (receptor interacting serine/threonine kinase 2)
- RNF139 (ring finger protein 139)
- RPL30 (ribosomal protein L30)
- RPL8 (ribosomal protein L8)
- RRS1 (regulator of ribosome synthesis 1)
- SCRIB (scribble planar cell polarity protein)
- SDC2 (syndecan 2)
- SDCBP (syndecan binding protein)
- SLA (Src like adaptor)
- SLC26A1 (solute carrier family 26 member 1)
- SLC39A4 (solute carrier family 39 member 4)
- SNAI2 (snail family transcriptional repressor 2)
- SNTB1 (syntrophin beta 1)
- SNTG1 (syntrophin gamma 1)
- SOX17 (SRY-box transcription factor 17)
- SQLE (squalene epoxidase)
- ST18 (ST18 C2H2C-type zinc finger transcription factor)
- ST7 (suppression of tumorigenicity 7)
- STAU2 (staufen double-stranded RNA binding protein 2)
- STK3 (serine/threonine kinase 3)
- STMN2 (stathmin 2)
- SULF1 (sulfatase 1)
- TAF2 (TATA-box binding protein associated factor 2)
- TCEA1 (transcription elongation factor A1)
- TERF1 (telomeric repeat binding factor 1)
- TG (thyroglobulin)
- TNFRSF11B (TNF receptor superfamily member 11b)
- TPD52 (tumor protein D52)
- TRAM1 (translocation associated membrane protein 1)
- TRHR (thyrotropin releasing hormone receptor)
- TRIB1 (tribbles pseudokinase 1)
- TRPA1 (transient receptor potential cation channel subfamily A member 1)
- TRPS1 (transcriptional repressor GATA binding 1)
- TSPYL5 (TSPY like 5)
- UBE2V2 (ubiquitin conjugating enzyme E2 V2)
- UQCRB (ubiquinol-cytochrome c reductase binding protein)
- VPS28 (VPS28 subunit of ESCRT-I)
- WASHC5 (WASH complex subunit 5)
- WWP1 (WW domain containing E3 ubiquitin protein ligase 1)
- YWHAZ (tyrosine 3-monooxygenase/tryptophan 5-monooxygenase activation protein zeta)
- ZBTB10 (zinc finger and BTB domain containing 10)
- ZFPM2 (zinc finger protein, FOG family member 2)
- ZFTRAF1 (zinc finger TRAF-type and ring finger containing 1)
- ZHX2 (zinc fingers and homeoboxes 2)
- ZNF16 (zinc finger protein 16)
- ZNF34 (zinc finger protein 34)
- ZNF7 (zinc finger protein 7)

Signature: Viral_Cairo08_169genes
Table S15. GSEA: Rank-Ordered List of Chromosome 8q Genes in C1 versus C2 RMS = ranked metric score RES = running enrichment score; it measures the enrichment score at this point in the ranked list of genes. CE= core enrichment. The subset of genes with a Yes value contributes predominantly to the enrichment result.
